hsa-miR-572
Homo sapiens, Enrichr library TargetScan microRNA 2017

Set type: predicted targets of a microRNA
Resource: http://www.targetscan.org/

Genes (484):
ABCG5, ABLIM3, ACACA, ACTN2, ADCY9, AFAP1, AHSA2P, AKAP10, ALS2CL, AMER3, AMZ1, ANK1, ANKRD33B, ANKRD40, AP2B1, ARB2A, ARFGAP2, ARFIP1, ARHGAP12, ARHGDIA, ARHGEF4, ARID5A, ARL8B, ASPHD2, ATG2B,
ATG9A, ATM, ATP9A, ATXN7L3B, B3GNT2, BAG1, BCL2L2, BDP1, BFAR, BIVM, BMF, BMPER, BNIP5, BRI3BP, BTBD9, C11orf21, C1QTNF4, C1QTNF8, C2CD2L, CACNA1H, CACNA1I, CACNG2, CAMKK1, CAMSAP1, CBL,
CBX4, CCDC184, CCDC85B, CCNB1, CD164, CD59, CD72, CD82, CDC42SE2, CDH1, CDH13, CDH22, CDKN1A, CDR2L, CEBPD, CELF5, CEMP1, CENPBD1P, CERS3, CERT1, CFAP97, CFLAR, CHRNB2, CIB2, CLDN16,
CLDN22, CMSS1, CMTM3, CNIH3, CNTN4, COG3, COL12A1, COL7A1, COQ9, COX18, COX19, COXFA4L2, CPPED1, CR2, CREB3L2, CRTAM, CSGALNACT2, CSMD2, CTDSP2, CTH, CUX1, CXCR5, CYBB, DDX51, DGKE,
DGKG, DHRS13, DHX37, DIRC1, DLX5, DMAC1, DMRTA2, DPP6, DYNLT3, E2F6, EDARADD, EEPD1, EGFL7, EHD1, EIF4H, EMX2, ENO2, EPS8L1, EVI5L, EXOC7, EXTL1, FAABTP, FAM110C, FAM167A, FAM50B,
FAM91A1, FBRSL1, FBXO31, FCHSD1, FCRL5, FKBP14, FOXD2, FPR3, FXN, FYN, GABRA4, GARIN5B, GFRA1, GFRA2, GGPS1, GHR, GJD3, GLIS2, GLIS3, GLT1D1, GLTPD2, GORAB, GPR179, GPR26, GPR55,
GPR65, GPR82, GPX8, GRAMD4, GRB10, GRB2, GRIA1, GRIK5, GRIN2B, GRIN3A, GRK2, GRM1, GRM5, GTF3C1, HARS1, HCN4, HIC2, HIF1AN, HIPK2, HOXA10, HOXB6, HOXC11, HOXD10, HOXD11, HS6ST1,
HTRA3, HYCC1, IBA57, ICA1L, IGHMBP2, IL34, IL6R, ING1, INKA2, INO80D, INSM2, IRS1, ITGA11, ITPRIPL2, KCNA3, KIAA0930, KIF1B, KIF26B, KLHDC7A, KLHL6, KLRG1, KPNA6, KREMEN1, KRT38, KSR2,
LETM2, LETMD1, LHFPL3, LIG3, LPP, LRRC4B, LRRN4CL, LSM14A, LYRM1, LYRM7, LZTR1, MAB21L3, MAP4K4, MAPKAP1, MARCHF3, MATCAP2, MAVS, MBOAT1, MCMBP, MECP2, MED29, METTL16, MLLT6, MLXIP, MMP2,
MOAP1, MOB2, MOB3A, MPO, MRPS2, MS4A7, MSANTD1, MTA1, MTMR4, MTRNR2L5, MTSS2, MTUS2, MVD, MYO1D, MYOM3, MYPN, N4BP1, NACC2, NALF1, NANOS2, NCAM1, NEO1, NEUROG2, NF2, NFIA,
NFIX, NFKB1, NIBAN1, NLGN2, NOL10, NOX4, NPHP3, NSD2, NSG2, NSL1, NTRK2, NUDT4, NXN, OLIG1, ONECUT1, ONECUT2, OSBPL6, OTULIN, OXNAD1, P2RY11, PAFAH1B2, PALD1, PAQR8, PARVA, PAX6,
PCDH1, PCDHA1, PCDHA10, PCDHA11, PCDHA12, PCDHA13, PCDHA2, PCDHA3, PCDHA4, PCDHA5, PCDHA6, PCDHA7, PCDHA8, PCDHA9, PCDHAC1, PCDHAC2, PCDHB7, PCGF3, PCSK5, PDE4C, PDE6A, PDE6B, PDHA1, PDLIM2, PEAK1,
PECAM1, PFKFB3, PGAM1, PGPEP1, PHB1, PHOX2A, PHYHIP, PIK3R1, PIR, PITPNM2, PLEKHA2, PLEKHA8, POLR2D, PPAN-P2RY11, PPARGC1A, PPDPF, PPIB, PPM1N, PPP2R2C, PPP3CB, PRDM12, PRDM2, PRDM9, PRKAB1, PRKCG,
PRND, PRR18, PRSS36, PSAPL1, PTCH2, PTGES2, PTPRF, PTPRN2, PTPRS, PURA, QRICH2, QRSL1, RAB11A, RAB11FIP4, RAB35, RAN, RASL10B, RBM33, RBM43, RCN1, RDM1, RERE, REST, REXO1L1P, RFX1,
RGS5, RHOBTB3, RHPN1, RIMKLA, RINL, RNASE12, RPL28, RSAD2, RUBCN, RWDD4, SACK1H, SAP30BP, SAPCD2, SAV1, SCAI, SCAMP4, SCGB3A2, SCLY, SCN5A, SDK2, SEC14L5, SELPLG, SEPTIN8, SERINC5, SERP2,
SERPINH1, SETBP1, SETX, SHF, SHROOM1, SIPA1L2, SIX5, SLC22A23, SLC2A3, SLC2A8, SLC46A1, SLC66A1, SLC66A2, SLC6A19, SLC6A7, SNHG28, SOCS1, SOX1, SP8, SPAG11B, SPECC1L, SPRED2, SRSF10, SRSF3, SSTR5,
ST3GAL1, STIP1, STK40, STX2, SULT4A1, SURF4, SV2B, SYT12, SYT7, TAF6, TAF7, TAFA5, TAOK2, TAX1BP1, TBC1D22A, TBCEL, TEAD1, TEP1, TET3, TEX22, THBS1, TJP2, TMC5, TMC7, TMEM117,
TMEM127, TMEM130, TMEM151B, TMEM184A, TMEM234, TMEM260, TMEM88, TMTC3, TNK1, TNRC6C, TOR4A, TP53TG3B, TPCN1, TPM3, TRAM2, TRIB2, TRIOBP, TRMT6, TRPM5, TRPV3, TTC22, TUB, TUBA8, TYW1, TYW1B,
TYW5, UACA, UBE2H, UBQLN1, UMOD, UPF1, UQCC1, URM1, USP40, USP6, VAMP1, VAMP3, VSTM2A, VWA1, WDR1, WDR5, WDTC1, WWOX, WWP2, YIF1B, YTHDC1, ZBTB4, ZBTB7A, ZDHHC14, ZKSCAN1,
ZNF449, ZNF507, ZNF555, ZNF589, ZNF593, ZNF649, ZNF696, ZNF787, ZNF865
